# non-syndromic non-specific multisutural craniosynostosis

Organism: Homo sapiens
Source: GenCC gene-disease validity submissions

Genes (1):
- FUZ (fuzzy planar cell polarity protein): supportive (autosomal recessive, Orphanet) PMID:34719684

Identifier: MONDO:0850078
